cellular response to testosterone stimulus
Gallus gallus, Gene Ontology annotations

Any process that results in a change in state or activity of a cell (in terms of movement, secretion, enzyme production, gene expression, etc.) as a result of a testosterone stimulus.

Identifier: GO:0071394
Parent terms: is a response to testosterone; is a cellular response to lipid; is a cellular response to ketone
Aspect: biological process
Evidence codes: IEA electronic annotation

Genes annotated directly (2):
- AR (androgen receptor): involved in, IEA
- SPP1 (secreted phosphoprotein 1): involved in, IEA
